Organism: Homo sapiens
Source: miEAA, miRTarBase mature

microRNAs (39):
- hsa-miR-32-5p
- hsa-miR-21-5p
- hsa-miR-204-5p
- hsa-miR-7110-3p
- hsa-miR-7151-5p
- hsa-miR-92a-3p
- hsa-miR-660-3p
- hsa-miR-6883-3p
- hsa-miR-129-5p
- hsa-miR-3163
- hsa-miR-92b-3p
- hsa-miR-410-3p
- hsa-miR-6734-3p
- hsa-miR-3667-3p
- hsa-miR-5193
- hsa-miR-5196-3p
- hsa-miR-454-5p
- hsa-miR-6818-3p
- hsa-miR-3201
- hsa-miR-642b-5p
- hsa-miR-6817-3p
- hsa-miR-3124-3p
- hsa-miR-130b-5p
- hsa-miR-670-3p
- hsa-miR-190b-5p
- hsa-miR-4753-3p
- hsa-miR-5088-3p
- hsa-miR-190a-5p
- hsa-miR-4446-5p
- hsa-miR-6873-3p
- hsa-miR-6891-3p
- hsa-miR-450a-5p
- hsa-miR-6072
- hsa-miR-98-5p
- hsa-miR-4791
- hsa-miR-4755-5p
- hsa-miR-4289
- hsa-miR-211-5p
- hsa-miR-623

microRNA set: DUSP10
